Organism: Homo sapiens
Source: Harmonizome dataset Pathway Commons Protein-Protein Interactions
Set type: interacting protein
Association: protein-protein associations from low-throughput or high-throughput protein-protein interaction data
Measurement: association by data aggregation

Genes (14):
- CCT2 (chaperonin containing TCP1 subunit 2)
- BBS7 (Bardet-Biedl syndrome 7)
- PCM1 (pericentriolar material 1)
- BBS9 (Bardet-Biedl syndrome 9)
- BBS2 (Bardet-Biedl syndrome 2)
- BBS10 (Bardet-Biedl syndrome 10)
- BBS4 (Bardet-Biedl syndrome 4)
- BBS1 (Bardet-Biedl syndrome 1)
- CCT4 (chaperonin containing TCP1 subunit 4)
- CCT3 (chaperonin containing TCP1 subunit 3)
- CCDC28B (coiled-coil domain containing 28B)
- TTC8 (tetratricopeptide repeat domain 8)
- TCP1 (t-complex 1)
- MKKS (MKKS centrosomal shuttling protein)

Set: BBS5
Bardet-Biedl syndrome 5. This gene encodes a protein that has been directly linked to Bardet-Biedl syndrome. The primary features of this syndrome include retinal dystrophy, obesity, polydactyly, renal abnormalities and learning disabilities. Experimentation in non-human eukaryotes suggests that this gene is expressed in ciliated cells and that it is required for the formation of cilia. Alternate transcriptional splice variants have been observed but have not been fully characterized. [provided by RefSeq, Jul 2008] (NCBI Entrez Gene Database, 129880)
Link: http://www.ncbi.nlm.nih.gov/gene/129880
